# R1/R6 cell differentiation

Organism: Drosophila melanogaster
Source: Gene Ontology annotations
Aspect: biological process
Evidence codes: IMP mutant phenotype

The process in which relatively unspecialized cells acquire the specialized features of R1 and R6 photoreceptors. An example of this process is found in Drosophila melanogaster.

Genes annotated directly (4):
- E(spl)mdelta-HLH (Enhancer of split mdelta, helix-loop-helix): involved in, IMP PMID:19118542
- gl (glass): involved in, IMP PMID:39154080
- N (Notch): involved in, IMP PMID:19118542
- Past1 (Putative Achaete Scute Target 1): involved in, IMP PMID:28060904

Further genes annotated to more specific terms (3):
- phyl (phyllopod)
- svp (seven up)
- ttk (tramtrack)

Identifier: GO:0048052
Parent terms: is a compound eye photoreceptor cell differentiation
Child terms with annotated genes: R1/R6 cell fate commitment (2); R1/R6 development (1)
